Organism: Saccharomyces cerevisiae S288C
Source: Gene Ontology annotations
Aspect: molecular function
Evidence codes: IBA biological aspect of ancestor; IMP mutant phenotype; ISS sequence or structural similarity

Genes annotated directly (2):
- DAL5 (allantoate permease): enables, IMP PMID:3275614; IBA
- SEO1 (putative permease SEO1): enables, ISS PMID:9348664

GO term: allantoate transmembrane transporter activity
Enables the transfer of allantoate from one side of a membrane to the other. Allantoate is the end product of purine metabolism in mammals and some fish, formed form allantoin. It is widely distributed in plants as an important source of stored nitrogen.
Identifier: GO:0015124
Parent terms: is a monocarboxylic acid transmembrane transporter activity
